Organism: Drosophila melanogaster
Source: Alliance of Genome Resources disease annotations
Evidence codes: IEA electronic annotation

Associated genes (1):
- bcn92 (bcn92): implicated via orthology, IEA based on LYRM4 (Hsa)

Disease: combined oxidative phosphorylation deficiency 19
A combined oxidative phosphorylation deficiency that has material basis in homozygous or compound heterozygous mutation in the LYRM4 gene on chromosome 6p25.1.
Identifier: DOID:0111476
Synonyms: COXPD19; LYRM4-related condition; severe neonatal lactic acidosis due to NFS1-ISD11 complex deficiency
Parent terms: is a autosomal recessive disease; is a combined oxidative phosphorylation deficiency
